Organism: Caenorhabditis elegans
Source: Gene Ontology annotations
Aspect: cellular component
Evidence codes: IBA biological aspect of ancestor

Genes annotated directly (1):
- pelo-1 (Protein pelota homolog): part of, IBA

GO term: Dom34-Hbs1 complex
A protein complex consisting of one subunit known as Dom34 or Pelota that has similarity to translation termination factor eRF1, and another subunit, Hbs1, that is a GTPase with similarity to translation termination factor eRF3. The Dom34-Hbs1 complex has a role in cotranslational mRNA quality control by promoting ribosomal subunit dissociation and peptidyl-tRNA release when translation is stalled, facilitating no-go decay and nonstop decay.
Identifier: GO:1990533
Synonyms: Dom34:Hbs1 complex
Parent terms: is a protein-containing complex
